# cytoplasmic stress granule assembly

Organism: Schizosaccharomyces pombe
Source: Gene Ontology annotations
Aspect: biological process
Evidence codes: EXP inferred from experiment; IBA biological aspect of ancestor; IEA electronic annotation; IMP mutant phenotype

The aggregation, arrangement and bonding together of proteins and RNA molecules to form a cytoplasmic stress granule.

Genes annotated directly (6):
- nxt3 (ubiquitin protease cofactor Nxt3): involved in, IMP PMID:40063661; IBA; IEA
- puf2 (pumilio family RNA-binding protein Puf2): involved in, IMP (happens during cellular response to glucose starvation) PMID:32071154
- ath1 (ataxin-2-like protein): involved in, IBA
- sum2 (translation initiation inhibitor): involved in, IBA
- cpn1 (caprin): involved in, EXP PMID:40063661
- ste13 (DExD/H-box ATP-dependent RNA helicase DHH1): involved in, IBA

Identifier: GO:0034063
Parent terms: is a membraneless organelle assembly
